# TG(24:1(15Z)/22:6(4Z,7Z,10Z,13Z,16Z,19Z)/20:2n6)

Organism: Homo sapiens
Source: Harmonizome dataset HMDB Metabolites of Enzymes
Set type: metabolite
Association: protein-metabolite associations by manual literature curation
Measurement: association by literature curation

Genes (34):
APOA1 APOA4 APOA5 APOB APOC3 APOE CD36 CEL CES1 CETP CPT1A CPT1B CPT2 DGAT1 DGAT2 LIPA LIPC LIPE LIPF LIPG LPL MGLL MOGAT1 MOGAT2 MOGAT3
MTTP P4HB PLB1 PNLIP PNLIPRP1 PNLIPRP2 PNPLA3 PNPLA4 SLC27A1

Link: http://www.hmdb.ca/metabolites/HMDB52368
